larval RP2 motor neuron of abdominal 5 neuromere
Drosophila melanogaster, FlyBase phenotype annotations (phenotypic class, or the anatomical structure affected)

Larval RP2 motor neuron with its soma in the abdominal 5 neuromere. It forms type Is synapses to a muscle cell of abdominal 5 dorsal transverse muscle 1 and a muscle cell of abdominal 5 dorsal oblique muscle 4 and a muscle cell of abdominal 5 dorsal acute muscle 3 and a muscle cell of abdominal 5 dorsal acute muscle 1 and a muscle cell of abdominal 5 dorsal oblique muscle 5 and a muscle cell of abdominal 5 dorsal oblique muscle 2 and a muscle cell of abdominal 5 dorsal acute muscle 2 and a muscle cell of abdominal 5 dorsal oblique muscle 1 and a muscle cell of abdominal 5 lateral longitudinal muscle 1.

Identifier: FBbt:00002212
Synonyms: A5 MNISN-Is; A5 RP2 MN; abdominal 5 dorsal motor neuron; abdominal 5 MNISN-Is; abdominal 5 RP2 MN; abdominal 5 RP2 neuron
Parent terms: is a larval abdominal 5 neuron; is a larval A1-7-innervating RP2 motor neuron

Genes whose perturbation gives this phenotype (1):
- klu (klumpfuss): klu<212lR51C> PMID:9192868
